Organism: Canis lupus familiaris
Source: Gene Ontology annotations
Aspect: biological process
Evidence codes: IEA electronic annotation; ISS sequence or structural similarity

Genes annotated directly (2):
- FURIN (furin, paired basic amino acid cleaving enzyme): involved in, IEA
- ZP3 (zona pellucida glycoprotein 3): involved in, IEA; ISS

Further genes annotated to more specific terms (5):
- CNOT3 (CCR4-NOT transcription complex subunit 3)
- TFAP2C (transcription factor AP-2 gamma)
- HAND1 (heart and neural crest derivatives expressed 1)
- HOPX (HOP homeobox)
- CNOT1 (CCR4-NOT transcription complex subunit 1)

GO term: blastocyst formation
The initial formation of a blastocyst from a solid ball of cells known as a morula.
Identifier: GO:0001825
Parent terms: is a anatomical structure formation involved in morphogenesis; part of blastocyst development
Child terms with annotated genes: inner cell mass cell differentiation (1); trophectodermal cell differentiation (4)
